Organism: Homo sapiens
Source: Rat Genome Database disease ontology annotations
Evidence codes: IAGP association of genotype and phenotype

Genes annotated directly (1):
- ACTN2 (actinin alpha 2): IAGP from OMIM; IAGP from ClinVar PMID:14567970; IAGP from ClinVar PMID:20022194; 4 more

Disease: Distal Myopathy 6
Identifier: DOID:9004033
Synonyms: adult onset distal myopathy 6; autosomal dominant adult-onset distal myopathy 6; MPD6
Parent terms: is a distal myopathy
